Organism: Homo sapiens
Source: Rat Genome Database Pathway Ontology annotations
Further genes annotated only to more specific terms: 485
Evidence codes: TAS traceable author statement

Genes annotated directly (1):
- A2M (alpha-2-macroglobulin): TAS PMID:11498265

Pathway: immune response pathway
The Immune response pathways mediate the defense of host cells against infection and injury. The first line of defense is provided by the phylogenetically older innate immune response. The later, more versatile response is provided by the pathways of adaptive immunity: the B cell mediated humoral and the T cell mediated cellular or cell-mediated responses.
Identifier: PW:0000023
Parent terms: is a regulatory pathway
Child terms with annotated genes: innate immune response pathway (318); adaptive immune response pathway (283)
